Organism: Homo sapiens
Source: Probes & Drugs

Targets (4):
- EHMT1 (euchromatic histone lysine methyltransferase 1): biochemical pActivity 4.6
- EHMT2 (euchromatic histone lysine methyltransferase 2): biochemical pActivity 4.7
- PRMT3 (protein arginine methyltransferase 3): biochemical pActivity 6.32
- SUV39H2 (SUV39H2 histone lysine methyltransferase): biochemical pActivity 4.66

Compound: PD085966
